microRNA set: GO0043393 regulation of protein binding
Species: Homo sapiens
Database: miEAA, miRWalk GO mature

microRNAs (34):
hsa-miR-193b-3p hsa-miR-615-3p hsa-miR-21-5p hsa-miR-874-3p hsa-miR-106b-5p hsa-let-7b-5p hsa-let-7a-5p hsa-miR-100-5p hsa-miR-22-3p hsa-miR-92a-1-5p hsa-miR-92a-3p hsa-miR-9-5p hsa-miR-26b-5p hsa-miR-330-3p hsa-miR-365a-3p hsa-miR-7-5p hsa-miR-181a-5p hsa-miR-346 hsa-miR-155-5p hsa-miR-1-3p hsa-miR-1260b hsa-miR-140-5p hsa-miR-101-3p hsa-miR-484 hsa-miR-562
hsa-miR-30b-5p hsa-miR-124-3p hsa-miR-877-5p hsa-miR-16-5p hsa-miR-30c-5p hsa-miR-93-5p hsa-miR-10b-5p hsa-miR-183-5p hsa-miR-29b-3p
